Pathway: Nabumetone Action Pathway
Species: Mus musculus
Database: SMPDB, Enrichment Map gene sets
Identifier: SMP0000114
Note: members projected from human orthologs

Genes (28):
Akr1c18, Alox12, Alox12b, Alox15, Alox5, Alox8, Cbr1, Cyp2b10, Cyp2c65, Cyp2e1, Cyp2j6, Cyp2u1, Cyp4a32, Cyp4f15, Cyp4f17, Cyp4f18, Ephx2, Ggt1, Gpx1, Lta4h, Ltc4s, Prxl2b, Ptgds, Ptges, Ptgis,
Ptgs1, Ptgs2, Tbxas1
